Organism: Homo sapiens
Source: Enrichr library Orphanet Augmented 2021
Set type: genes associated with a disease
Resource: http://www.orphadata.org/

Genes (101):
- ACTL6B (actin like 6B)
- ADAM23 (ADAM metallopeptidase domain 23)
- ADCYAP1R1 (ADCYAP receptor type I)
- APBA2 (amyloid beta precursor protein binding family A member 2)
- ASTN1 (astrotactin 1)
- ATP2B3 (ATPase plasma membrane Ca2+ transporting 3)
- ATP8A2 (ATPase phospholipid transporting 8A2)
- BRINP1 (BMP/retinoic acid inducible neural specific 1)
- BRSK2 (BR serine/threonine kinase 2)
- CACNA1B (calcium voltage-gated channel subunit alpha1 B)
- CACNG7 (calcium voltage-gated channel auxiliary subunit gamma 7)
- CALY (calcyon neuron specific vesicular protein)
- CAMKV (CaM kinase like vesicle associated)
- CCDC177 (coiled-coil domain containing 177)
- CCDC184 (coiled-coil domain containing 184)
- CELF3 (CUGBP Elav-like family member 3)
- CHRNA4 (cholinergic receptor nicotinic alpha 4 subunit)
- CLVS2 (clavesin 2)
- CNTN2 (contactin 2)
- CPLX2 (complexin 2)
- CRHR1 (corticotropin releasing hormone receptor 1)
- DPYSL4 (dihydropyrimidinase like 4)
- DPYSL5 (dihydropyrimidinase like 5)
- ELAVL2 (ELAV like RNA binding protein 2)
- ELAVL3 (ELAV like RNA binding protein 3)
- ELOVL4 (ELOVL fatty acid elongase 4)
- FAM131B (family with sequence similarity 131 member B)
- FBLL1 (fibrillarin like rRNA 2'-O-methyltransferase 1)
- GABRA5 (gamma-aminobutyric acid type A receptor subunit alpha5)
- GABRB3 (gamma-aminobutyric acid type A receptor subunit beta3)
- GAP43 (growth associated protein 43)
- GDAP1L1 (ganglioside induced differentiation associated protein 1 like 1)
- GNAO1 (G protein subunit alpha o1)
- GRID2 (glutamate ionotropic receptor delta type subunit 2)
- HPCAL4 (hippocalcin like 4)
- HRH3 (histamine receptor H3)
- INA (internexin neuronal intermediate filament protein alpha)
- JPH3 (junctophilin 3)
- KCNB2 (potassium voltage-gated channel subfamily B member 2)
- KCNC1 (potassium voltage-gated channel subfamily C member 1)
- KCNQ2 (potassium voltage-gated channel subfamily Q member 2)
- KIF1A (kinesin family member 1A)
- KIF5A (kinesin family member 5A)
- KIF5C (kinesin family member 5C)
- LRRC4B (leucine rich repeat containing 4B)
- MMD2 (monocyte to macrophage differentiation associated 2)
- NAP1L2 (nucleosome assembly protein 1 like 2)
- NAP1L3 (nucleosome assembly protein 1 like 3)
- NCAM1 (neural cell adhesion molecule 1)
- NCAN (neurocan)
- NEFL (neurofilament light chain)
- NEFM (neurofilament medium chain)
- NSG2 (neuronal vesicle trafficking associated 2)
- NUDT10 (nudix hydrolase 10)
- NUDT11 (nudix hydrolase 11)
- OLFM3 (olfactomedin 3)
- OPCML (opioid binding protein/cell adhesion molecule like)
- PAK5 (p21 (RAC1) activated kinase 5)
- PCDH8 (protocadherin 8)
- PDZD4 (PDZ domain containing 4)
- PHF21B (PHD finger protein 21B)
- PIANP (PILR alpha associated neural protein)
- PLPPR5 (phospholipid phosphatase related 5)
- RGS7 (regulator of G protein signaling 7)
- RIPPLY2 (ripply transcriptional repressor 2)
- SCRT1 (scratch family transcriptional repressor 1)
- SEPTIN3 (septin 3)
- SH3GL2 (SH3 domain containing GRB2 like 2, endophilin A1)
- SH3GL3 (SH3 domain containing GRB2 like 3, endophilin A3)
- SLC17A6 (solute carrier family 17 member 6)
- SLC22A17 (solute carrier family 22 member 17)
- SLC35F1 (solute carrier family 35 member F1)
- SLC6A15 (solute carrier family 6 member 15)
- SLC8A2 (solute carrier family 8 member A2)
- SLITRK1 (SLIT and NTRK like family member 1)
- SLITRK3 (SLIT and NTRK like family member 3)
- SMIM10L2A (small integral membrane protein 10 like 2A)
- SNAP25 (synaptosome associated protein 25)
- SNAP91 (synaptosome associated protein 91)
- SNCB (synuclein beta)
- SORCS3 (sortilin related VPS10 domain containing receptor 3)
- ST8SIA3 (ST8 alpha-N-acetyl-neuraminide alpha-2,8-sialyltransferase 3)
- STMN2 (stathmin 2)
- STMN4 (stathmin 4)
- SULT4A1 (sulfotransferase family 4A member 1)
- SV2A (synaptic vesicle glycoprotein 2A)
- SYN2 (synapsin II)
- SYT4 (synaptotagmin 4)
- TAGLN3 (transgelin 3)
- TMEM132E (transmembrane protein 132E)
- TMEM151B (transmembrane protein 151B)
- TMEM179 (transmembrane protein 179)
- TMEM200C (transmembrane protein 200C)
- TMEM59L (transmembrane protein 59 like)
- TUB (TUB bipartite transcription factor)
- TUBB4A (tubulin beta 4A class IVa)
- UNC5D (unc-5 netrin receptor D)
- VSTM2B (V-set and transmembrane domain containing 2B)
- ZCCHC12 (zinc finger CCHC-type containing 12)
- ZDHHC22 (zDHHC palmitoyltransferase 22)
- ZNF536 (zinc finger protein 536)

Gene list: Charcot-Marie-Tooth disease type 1F ORPHA:101085
